DisGeNET
Organism: Homo sapiens
Source: Enrichr
Each entry lists genes associated with a disease.

Brachyturricephaly: RECQL4, FHL1, FAM20C, FGFR1, PEX1, MSX2, FGFR2
Brain Infarction, Posterior Circulation: GPR17, CYBB, PLAT, FGF2, SIRT1
Brain Stem Neoplasms: PPM1D, CDK6, CDKN2A, CDK4, TP53
Branchio-Oculo-Facial Syndrome: EYA1, SIX5, KCTD1, SIX1, IRF6, AP2A1, TFAP2A
Branchioma: EYA1, CDKN2A, SIX5, RPL10, SIX1, DNTT
Branchiootorenal Syndrome 2: EYA1, SIX5, SIX1, DM1-AS, TFAP2A
Breast Diffuse Large B-Cell Lymphoma: CD79B, MME, MKI67, MIB1, MUM1
Breast size: ZNF365, FTO, SERPINA1, TBX15, LMOD1, VPS13C, PEX14
Breathing dysregulation: CHRND, RET, TMEM67, ASCL1, GLDN, PHOX2B
Brenner Tumor: CDKN2A, PIK3CA, MYC, SIX2, KRAS, EGFR, TP53
Broad alveolar processes of jaw: ASXL1, GJA1, ARX, OFD1, DHCR7, DIS3L2
Broad alveolar ridges: ASXL1, GJA1, ARX, OFD1, DHCR7, DIS3L2
Broad clavicle: PTDSS1, SH3PXD2B, TRIP11, PTH1R, SOST, ATP7A
Broad columella: ATP6V1E1, GJA1, HDAC4, SRCAP, FLI1
Broad distal phalanx of finger: RNU4ATAC, KIF22, WDR19, FLNB, B3GALT6, SMARCA2
Broad eyebrow: MAF, POLA1, KCNK9, RERE, ZEB2, MAN1B1
Broad femoral neck: ACVR1, COMP, CANT1, SLC39A13, UFSP2, RAB33B, MATN3
Broad jaw: SH3BP2, AIP, SNIP1, LRP5, ANO5, GPR101
Broad long bones: COL1A2, COL2A1, COL1A1, GJA1, HHAT, COL11A1
Broad metacarpals: DDR2, NPR2, FGFR1, BGN, FBN1, ADAMTS10
Broad metatarsal: MMP2, NPR2, FGFR1, FBN1, ADAMTS10, FGFR2
Broad nail: IFT43, IL17RA, CLEC7A, TRAF3IP2, FHL1, IHH, IL17F, IL17RC
Broad phalanx: DDR2, NPR2, FGFR1, BGN, RAB33B
Broad philtrum: MAF, COLEC11, TBL1XR1, ALX4, TMCO1, SNX14, SMARCA2, FGD1
Broad toe: DVL1, WNT5A, GPC4, GPC3, IFT122, ROR2
Bronchial Diseases: CXCL8, TACR1, IL18, NOS2, TACR2, S100A9
Bronchial carcinoid: POMC, PTH, CDKN2A, CDK2, EGFR, MEN1, TP53, VEGFA
Bronchiolitis Obliterans Organizing Pneumonia: CXCL8, ING4, UNC119, TNF, TNFRSF1A, TNFRSF1B
Bronchiolitis, Viral: CXCL8, IL17A, VDR, IL15, JAK3, NFKB1, STAT5A
Bronchopneumonia: RELA, C5AR1, WNK1, SYT1, UBB, GORASP1
Bronchopulmonary Aspergillosis: IL1A, IL15, IFNG, TLR9, MBL2, TLR4
Bronchopulmonary Sequestration: FLCN, WT1, DICER1, MPO, ICAM1
Brooke-Spiegler syndrome: SLC15A1, CYLD, CDK7, RYR1, VWF, ODC1, NOD2, PNPLA6
Brucella melitensis infection: CPQ, ANPEP, IFNG, TNF, REV1, ABCG2, NT5C2, PTS
Bruxism: MECP2, CDKL5, PGAP3, CERT1, FOXG1, SHROOM4, ANK3, SHANK3
Bulbar signs: GBA1, CHMP2B, MATR3, GFAP, SPG11, FIG4
Bulbocavernosus Reflex, Decreased: CHRNB2, ATXN7, TTPA, PMP22, ABAT
Bulbocavernousus Reflex Absent: CHRNB2, ATXN7, TTPA, PMP22, ABAT
Bulbospinal Neuronopathy: AR, PRNP, TRPV4, SMN1, SMN2
Bulbous tip of nose: FLCN, KCNJ6, AUTS2, OBSL1, PIGY
